Organism: Homo sapiens
Source: DISEASES (Jensen lab), knowledge channel; confidence from 1 to 5

Genes annotated directly: confidence 5, MedlinePlus | confidence 4, UniProtKB-KW (24):
- ABCC8 (ATP binding cassette subfamily C member 8)
- APPL1 (adaptor protein, phosphotyrosine interacting with PH domain and leucine zipper 1)
- BLK (BLK proto-oncogene, Src family tyrosine kinase)
- CCR5 (C-C motif chemokine receptor 5)
- CDKAL1 (CDKAL1 threonylcarbamoyladenosine tRNA methylthiotransferase)
- CEL (carboxyl ester lipase)
- CTLA4 (cytotoxic T-lymphocyte associated protein 4)
- FOXP3 (forkhead box P3)
- GCK (glucokinase)
- HNF1A (HNF1 homeobox A)
- HNF1B (HNF1 homeobox B)
- HNF4A (hepatocyte nuclear factor 4 alpha)
- IL2RA (interleukin 2 receptor subunit alpha)
- INS (insulin)
- IRS1 (insulin receptor substrate 1)
- KCNJ11 (potassium inwardly rectifying channel subfamily J member 11)
- KCNQ1 (potassium voltage-gated channel subfamily Q member 1)
- KLF11 (KLF transcription factor 11)
- NEUROD1 (neuronal differentiation 1)
- PAX4 (paired box 4)
- PDX1 (pancreatic and duodenal homeobox 1)
- PTPN22 (protein tyrosine phosphatase non-receptor type 22)
- SUMO4 (small ubiquitin like modifier 4)
- TCF7L2 (transcription factor 7 like 2)

Genes annotated directly: confidence 4, UniProtKB-KW (64):
- DMXL2 (Dmx like 2)
- PPP1R15B (protein phosphatase 1 regulatory subunit 15B)
- GSK3A (glycogen synthase kinase 3 alpha)
- CD38 (CD38 molecule)
- IFIH1 (interferon induced with helicase C domain 1)
- STAT3 (signal transducer and activator of transcription 3)
- INSR (insulin receptor)
- CISD2 (CDGSH iron sulfur domain 2)
- DUT (deoxyuridine triphosphatase)
- ZFP57 (ZFP57 zinc finger protein)
- ENPP1 (ectonucleotide pyrophosphatase/phosphodiesterase 1)
- GSK3B (glycogen synthase kinase 3 beta)
- CAV1 (caveolin 1)
- PLAGL1 (PLAG1 like zinc finger 1)
- PTF1A (pancreas associated transcription factor 1a)
- IER3IP1 (immediate early response 3 interacting protein 1)
- MT-ND1 (mitochondrially encoded NADH dehydrogenase 1)
- ALMS1 (ALMS1 centrosome and basal body associated protein)
- SLC30A8 (solute carrier family 30 member 8)
- BCAR1 (BCAR1 scaffold protein, Cas family member)
- AGPAT2 (1-acylglycerol-3-phosphate O-acyltransferase 2)
- SLC2A4 (solute carrier family 2 member 4)
- CELA2A (chymotrypsin like elastase 2A)
- MIA3 (MIA SH3 domain ER export factor 3)
- DNAJC3 (DnaJ heat shock protein family (Hsp40) member C3)
- TBC1D4 (TBC1 domain family member 4)
- ADIPOQ (adiponectin, C1Q and collagen domain containing)
- RETN (resistin)
- YIPF5 (Yip1 domain family member 5)
- LIPE (lipase E, hormone sensitive type)
- DCAF17 (DDB1 and CUL4 associated factor 17)
- PCYT1A (phosphate cytidylyltransferase 1A, choline)
- GLIS3 (GLIS family zinc finger 3)
- WFS1 (wolframin ER transmembrane glycoprotein)
- PTPRN2 (protein tyrosine phosphatase receptor type N2)
- MANF (mesencephalic astrocyte derived neurotrophic factor)
- RFX6 (regulatory factor X6)
- MCF2L2 (MCF.2 cell line derived transforming sequence-like 2)
- ADRB3 (adrenoceptor beta 3)
- DYRK1B (dual specificity tyrosine phosphorylation regulated kinase 1B)
- ANGPTL8 (angiopoietin like 8)
- INPPL1 (inositol polyphosphate phosphatase like 1)
- SLC19A2 (solute carrier family 19 member 2)
- CLPS (colipase)
- TRMT10A (tRNA methyltransferase 10A)
- MAFA (MAF bZIP transcription factor A)
- UCP1 (uncoupling protein 1)
- SLC16A11 (solute carrier family 16 member 11)
- CLEC16A (C-type lectin domain containing 16A)
- GCGR (glucagon receptor)
- CAVIN1 (caveolae associated protein 1)
- EIF2AK3 (eukaryotic translation initiation factor 2 alpha kinase 3)
- AKT2 (AKT serine/threonine kinase 2)
- MAPK8IP1 (mitogen-activated protein kinase 8 interacting protein 1)
- LEP (leptin)
- CAPN10 (calpain 10)
- GYS1 (glycogen synthase 1)
- SH2B3 (SH2B adaptor protein 3)
- PPARG (peroxisome proliferator activated receptor gamma)
- PPP1R3A (protein phosphatase 1 regulatory subunit 3A)
- PTPRN (protein tyrosine phosphatase receptor type N)
- BSCL2 (BSCL2 lipid droplet biogenesis associated, seipin)
- SLC16A13 (solute carrier family 16 member 13)
- UCP3 (uncoupling protein 3)

Genes annotated directly: confidence 4, AmyCo (4):
- HSPG2 (heparan sulfate proteoglycan 2)
- IAPP (islet amyloid polypeptide)
- APCS (amyloid P component, serum)
- APOE (apolipoprotein E)

Genes annotated directly: confidence 5, MedlinePlus (8):
MTNR1B ITPR3 HLA-DQB1 IL6 OAS1 HLA-DQA1 IGF2BP2 HLA-DRB1

Term: diabetes mellitus
A glucose metabolism disease that is characterized by chronic hyperglycaemia with disturbances of carbohydrate, fat and protein metabolism resulting from defects in insulin secretion, insulin action, or both.
Identifier: DOID:9351
Synonyms: diabetes
Parent terms: is a endocrine system disease; is a glucose metabolism disease
Child terms with annotated genes: Donohue syndrome (1); maturity-onset diabetes of the young (14); thiamine-responsive megaloblastic anemia syndrome (1); Woodhouse-Sakati syndrome (1); gestational diabetes (8); neonatal diabetes mellitus (5); type 2 diabetes mellitus (4); type 1 diabetes mellitus (16)
